GO term: 3-hydroxybenzoate 6-monooxygenase activity
Species: Candida tropicalis MYA-3404
Database: Gene Ontology annotations
Description: Catalysis of the reaction: 3-hydroxybenzoate + H+ + NADH + O2 = 2,5-dihydroxybenzoate + H2O + NAD+.
Identifier: GO:0018669
Synonyms: 3-hydroxybenzoate 6-hydroxylase activity
Parent terms: is a oxidoreductase activity, acting on paired donors, with incorporation or reduction of molecular oxygen, NAD(P)H as one donor, and incorporation of one atom of oxygen
Aspect: molecular function
Evidence codes: IEA electronic annotation

Genes annotated directly (1):
- CTRG_03917 (uncharacterized protein): enables, IEA
